Disease: Elevated Adenosine Triphosphate of Erythrocytes
Species: Rattus norvegicus
Database: Rat Genome Database disease ontology annotations
Description: Autosomal dominant phenotype characterized by increase of red blood cell ATP.
Identifier: DOID:9002812
Synonyms: adenosine triphosphate, elevated, of erythrocytes; PKHYP; Pyruvate Kinase Hyperactivity
Parent terms: is a hematopoietic system disease
Evidence codes: ISO sequence orthology

Genes annotated directly (1):
- Pklr (pyruvate kinase L/R): ISO from CTD; ISO from OMIM; ISO from ClinVar PMID:16704447
